type II activin receptor binding
Sus scrofa, Gene Ontology annotations

Binding to a type II activin receptor.

Identifier: GO:0070699
Parent terms: is a activin receptor binding
Aspect: molecular function
Evidence codes: IEA electronic annotation

Genes annotated directly (1):
- INHBA (inhibin subunit beta A): enables, IEA
